# 16423987-SuppTable3b

Organism: Homo sapiens
Source: Harmonizome dataset GeneSigDB Published Gene Signatures
Set type: PubMedID
Association: gene-PubMedID associations by PubMedID of publication reporting gene signature
Measurement: association by data aggregation

Genes (32):
CALD1, CCL4, CTNNA1, DPM3, DUSP10, FOSL1, IER5, IL2RA, IL2RB, KCNK5, LCK, LTB, MAP7, MECOM, MGAT1, MYCN, PADI2, PIM1, PKIG, PLAU, PNP, PRPS1, RAG1, RSAD2, SEMA4C,
SLC16A6, SRGN, SV2A, SWAP70, TSC22D3, TWIST1, WSB2

Study: PMID:16423987
Link: http://genesigdb.org/genesigdb/signaturedetail.jsp?signatureId=16423987-SuppTable3b
